Organism: Homo sapiens
Source: ChEA3 tissue library, brain
Content: genes co-expressed with the factor in samples of this tissue

Co-expressed genes (300):
EBP, EGF, GVINP2, RP11-535M15.2, RP3-522D1.2, KIF6, ENPP7P5, LDHAL6CP, PGAM1P11, RPS10P28, HSD3BP4, SIGLEC28P, AC011330.5, HTN1, RDH16, LRCH1, GADL1, TIGD1, FER, PRDX2P2, AL023806.1, APOL4, RP11-153M7.3, KLRD1, GALR1,
MRPL57P3, TNRC6B, LRRC37A2, ZNF471, RP11-104C4.6, ARHGAP15, PLAAT2, UTY, ABCA9, CYSLTR1, SFT2D2, KYNU, ZNF337, NDUFA5P3, RP11-749H20.3, AC008072.1, SNRPCP19, RP11-5P18.1, AKR1B15, TMEM212, POLR2J3, CBX5, RP11-574K11.27, MYOM3, ZNF286A,
EPPIN, KPTN, CLN5, CFAP69, MORC4, LCLAT1, SPATA6L, PARP15, RP11-882I15.1, ASB3, FRK, RASEF, FANCI, ERVW-1, FAM106A, RBM28, KIR3DX1, OR4D1, ZC3H11D, TRAPPC3L, WDPCP, ZNF474, CYB5R5, PFN3, ADGRF1,
NENFP1, TOGARAM2, FAM241A, FSIP2, POTEC, ANKRD20A19P, REXO1L1P, CTCFL, THOC2, C4BPB, CSPG4P12, RRP8, RP11-99A14.1, PUS7L, SARS2, NHSL1, RPAP2, AC006026.12, MIPOL1, MYLK3, DNAJC10, RP11-536C10.3, ASTN2, CNTNAP2, PLA2G7,
SLC25A15P4, RP11-386I23.1, EFCAB3, LINC02898, RP11-484L7.2, ATP9B, KCNE4, OCLN, EIF4E, SCART1, TCAF2, CA5B, XAF1, NBEAL1, ZNF518B, PPP5D1P, SLC22A25, ORC4, ACSM2A, MRE11, AC004076.7, GTF2IP7, GPBP1L1, CCDC57, CCDC125,
ALG11, NCOR1, RPS11P5, ENAH, INTU, HTN3, SHISA9, ADGRE2, SLFN12L, ACOT11, NIBAN3, NUP107, MDM4, RAD51D, ZNF891, RP3-472M2.2, ACSM2B, ZNF713, PATE4, INSL6, ZNF649, SLC34A2, NOPCHAP1, AGO1, BMS1P2,
TOR1AIP2, AMD1P4, TMEM182, TMEM45A, TEX35, RBM6, MEIOC, CACYBPP1, PAFAH1B2, DCAF10, RANBP17, HTRA4, THRAP3, MPV17L, SLC14A2, CHD1, HELB, DELEC1, SREK1, RP11-307A17.2, C8orf34, RP1-76C18.1, REL, FCRL5, LHFPL5,
ZNF587, RREB1, PKD1L2, RP11-124L9.2, TMEM236, APOBR, IYD, FBXO15, UGGT2, NUDT16L2P, NXNL2, TMEM41B, VNN3P, ZNF562, ZFP42, ANKRD36C, ANKRD36BP2, PGBD2, SULT1C5P, WFDC11, ANKLE1, SHPRH, RP11-526A4.1, HSD17B2, AP002962.1,
ATP10B, RP11-453N18.1, OPRM1, MAPK1IP1L, GPR83, EYS, ZSCAN30, FNTA, LSM12, CCAR1, PDE6A, FAM228B, TCF23, RHEX, SMC5, EGLN3P1, PHIP, PPP1R12A, SULT1B1, IKZF3, ADH4, ZNF814, G6PC1, PCDHA4, CNOT9,
PLEKHA5, SRSF3, HCAR1, RP11-62J1.3, SPTLC3, ACVR2A, OSBPL9, BLOC1S6, SNX18P3, ANKRD10, ADAM32, RP11-572P18.1, TBL1XR1, RP11-455G16.1, CCDC90B, C12orf60, CSNK1A1, CPAP, RP11-252A24.2, WTIP, PCDHGA1, NANOG, TBC1D8, SAR1A, CYP3A5,
CCDC30, N4BP2, CENPC, CACUL1, PPIP5K2, ZNF644, TPH2, GRM6, RAP2C, NPIPA7, ATP8B3, PTPN7, B4GALNT2, RP11-463M14.1, POU2AF1, DCLRE1C, AASS, ZNF621, EFHC1, ZNF670-ZNF695, CYB5R4, DNM1P51, PPP6R3, SKINT1L, BICD1,
CYP1A2, SMG1P4, SLX4IP, CFLAR, ANKRD30B, ARID2, OLA1P3, ADAMTSL3, CTD-2554C21.2, SLC30A2, SNTB2, METTL21EP, EFCAB6, BAZ2B, KDM5A, ZNF626, ALMS1, DOCK8-AS1, CHP2, MCOLN3, OPHN1, CAPS2, KCNK6, ABO, PAICS

Transcription factor: ZNF587B (zinc finger protein 587B)
